protein tyrosine phosphatase activity
Mus musculus, Gene Ontology annotations

Catalysis of the reaction: protein tyrosine phosphate + H2O = protein tyrosine + phosphate.

Identifier: GO:0004725
Parent terms: is a phosphoprotein phosphatase activity
Child terms with annotated genes: non-membrane spanning protein tyrosine phosphatase activity (10); transmembrane receptor protein tyrosine phosphatase activity (5); MAP kinase tyrosine phosphatase activity (4)
Aspect: molecular function
Evidence codes: EXP inferred from experiment; IBA biological aspect of ancestor; IDA direct assay; IEA electronic annotation; IGI genetic interaction; IKR key residues; IMP mutant phenotype; ISO sequence orthology; ISS sequence or structural similarity; TAS traceable author statement

Genes annotated directly (47):
- Ptpn21 (protein tyrosine phosphatase, non-receptor type 21): enables, IEA; IBA; ISO
- Ptpn1 (protein tyrosine phosphatase, non-receptor type 1): enables, IDA PMID:15632081; IMP (part of insulin receptor recycling; has input Insr) PMID:17068137; TAS; IEA; 2 more
- Ptpn7 (protein tyrosine phosphatase, non-receptor type 7): enables, TAS PMID:11564869; IEA; IBA
- Eya3 (EYA transcriptional coactivator and phosphatase 3): enables, EXP PMID:14628042; IDA PMID:14628052; EXP PMID:14628053; IEA; 3 more
- Ptprh (protein tyrosine phosphatase receptor type H): enables, IDA PMID:26063811; EXP PMID:26195794; IEA; IBA
- Ptpru (protein tyrosine phosphatase receptor type U): enables, IEA; IBA; ISO
- Ptprk (protein tyrosine phosphatase receptor type K): enables, IDA PMID:8474452; IEA; IBA; ISO
- Dusp18 (dual specificity phosphatase 18): enables, EXP PMID:18385140; IEA; IBA; ISO
- Ptp4a1 (protein tyrosine phosphatase 4a1): enables, TAS PMID:12782572; IEA; ISS; IBA; 1 more
- Pgp (phosphoglycolate phosphatase): enables, IDA PMID:24338473; IEA
- Dusp2 (dual specificity phosphatase 2): enables, EXP PMID:16288922; IEA; ISO
- Ptpn22 (protein tyrosine phosphatase, non-receptor type 22 (lymphoid)): enables, EXP PMID:1373816; IDA (part of positive regulation of NLRP3 inflammasome complex assembly; has input Nlrp3) PMID:27043286; IEA; ISS; 2 more
- Eya1 (EYA transcriptional coactivator and phosphatase 1): enables, IDA PMID:14628052; IEA; IBA; ISO
- Dusp21 (dual specificity phosphatase 21): enables, EXP PMID:18385140; IEA; IBA; ISO
- Dusp13a (dual specificity phosphatase 13a): enables, IEA; ISS
- Ubash3b (ubiquitin associated and SH3 domain containing, B): enables, IMP (occurs in osteoclast; has input Syk) PMID:23149425; IDA (has input PR:000049793) PMID:27609517; IEA; IBA
- Ptprs (protein tyrosine phosphatase receptor type S): enables, IDA PMID:24385580; IDA PMID:7529177; IEA; IBA; 1 more
- Ptpn5 (protein tyrosine phosphatase, non-receptor type 5): enables, IMP PMID:16025111; IEA; IBA; ISO
- Eya4 (EYA transcriptional coactivator and phosphatase 4): enables, IEA; ISS; IBA
- Cdkn3 (cyclin dependent kinase inhibitor 3): enables, IEA; ISO; ISS; IBA
- Pald1 (phosphatase domain containing, paladin 1): enables, IBA
- Ptpn18 (protein tyrosine phosphatase, non-receptor type 18): enables, IEA; IBA; ISO
- Ptprc (protein tyrosine phosphatase receptor type C): enables, IGI with UniProtKB:P01830, UniProtKB:P04157, UniProtKB:P08921, UniProtKB:P13838 (part of T cell receptor signaling pathway) PMID:12496963; IDA (occurs in T cell; has input Lck; part of regulation of T cell receptor signaling pathway) PMID:15661907; IDA (occurs in B cell; has input Lyn) PMID:25074919; IDA PMID:7743522; 5 more
- Ptprr (protein tyrosine phosphatase receptor type R): enables, IDA PMID:7832766; IEA; IBA
- Ptpn11 (protein tyrosine phosphatase, non-receptor type 11): enables, IDA PMID:18827006; IEA; ISO
- Ptprz1 (protein tyrosine phosphatase receptor type Z, polypeptide 1): enables, IMP PMID:16513268; IEA; ISS; IBA; 1 more
- Mtmr3 (myotubularin related protein 3): enables, ISO
- Ptpro (protein tyrosine phosphatase receptor type O): enables, IDA PMID:15673668; IDA PMID:26063811; IEA; IBA; 1 more
- Ptpn6 (protein tyrosine phosphatase, non-receptor type 6): enables, IDA (has input UniProtKB:P20138) PMID:10556798; IDA (has input Dok1) PMID:10585470; IMP PMID:11745335; IDA (part of negative regulation of inflammatory response to wounding; occurs in keratinocyte; occurs in cytoplasm) PMID:27830702; 8 more
- Cdc25c (cell division cycle 25C): enables, IEA; ISS; IBA
- Dusp22 (dual specificity phosphatase 22): enables, IDA (has input Lck) PMID:24714587; IEA; IBA; ISO
- Ptpn2 (protein tyrosine phosphatase, non-receptor type 2): enables, IMP PMID:14966296; IDA (part of insulin receptor recycling; has input Insr) PMID:15632081; IEA; ISO
- Dusp1 (dual specificity phosphatase 1): enables, EXP PMID:8221888; IMP PMID:8355678; IEA; ISO
- Ptpn9 (protein tyrosine phosphatase, non-receptor type 9): enables, IEA; ISS; IBA; ISO; 1 more
- Epm2a (epilepsy, progressive myoclonic epilepsy, type 2 gene alpha): enables, IDA PMID:15541350; EXP PMID:16971387; IEA; IBA; 1 more
- Ptpre (protein tyrosine phosphatase receptor type E): enables, IDA PMID:12861030; IEA; IBA
- Ptprb (protein tyrosine phosphatase receptor type B): enables, IDA PMID:26063811; IEA
- Ptpra (protein tyrosine phosphatase receptor type A): enables, IMP PMID:22801373; IEA; IBA; ISO
- Dusp7 (dual specificity phosphatase 7): enables, EXP PMID:27783954; IEA; ISO
- Eya2 (EYA transcriptional coactivator and phosphatase 2): enables, IDA PMID:14628052; IEA; IBA; ISO
- Ptpn12 (protein tyrosine phosphatase, non-receptor type 12): enables, EXP PMID:7772023; IEA; IBA; ISO
- Ptk2 (PTK2 protein tyrosine kinase 2): enables, ISO
- Cdc25b (cell division cycle 25B): enables, IEA; ISS; IBA
- Ptprt (protein tyrosine phosphatase receptor type T): enables, IMP PMID:16973135; TAS; IEA; IBA; 1 more
- Ptprj (protein tyrosine phosphatase receptor type J): enables, IMP PMID:12771128; IEA; IBA; ISO
- Ssu72 (Ssu72 RNA polymerase II CTD phosphatase homolog (yeast)): enables, IDA (negatively regulates T cell receptor signaling pathway) PMID:34452999
- Dusp13b (dual specificity phosphatase 13B): enables, EXP PMID:10585869; IEA

Genes annotated directly: enables, IEA; ISS; IBA; ISO (12):
- Tns2 (tensin 2)
- Dusp15 (dual specificity phosphatase-like 15)
- Ptpn3 (protein tyrosine phosphatase, non-receptor type 3)
- Ptpn14 (protein tyrosine phosphatase, non-receptor type 14)
- Pten (phosphatase and tensin homolog)
- Cdc25a (cell division cycle 25A)
- Ptprg (protein tyrosine phosphatase receptor type G)
- Ptprf (protein tyrosine phosphatase receptor type F)
- Acp1 (acid phosphatase 1, soluble)
- Acp4 (acid phosphatase 4)
- Ptprm (protein tyrosine phosphatase receptor type M)
- Ptpn13 (protein tyrosine phosphatase, non-receptor type 13)

Genes annotated directly: enables, IEA (18):
Cdc14a, Dusp14, Dusp16, Dusp23, Dusp26, Dusp28, Dusp5, Dusp8, Dusp9, Mdp1, Ptpdc1, Ptpmt1, Ptprn2, Ptprq, Ssh1, Ssh2, Ssh3, Tpte

Genes annotated directly: enables, IEA; IBA (4):
Ptpn4 Ptp4a3 Ptp4a2 Ptprd

Genes annotated directly: enables, IEA; ISO (8):
- Cdc14b (CDC14 cell division cycle 14B)
- Dusp10 (dual specificity phosphatase 10)
- Dusp11 (dual specificity phosphatase 11 (RNA/RNP complex 1-interacting))
- Dusp3 (dual specificity phosphatase 3 (vaccinia virus phosphatase VH1-related))
- Dusp6 (dual specificity phosphatase 6)
- Ppp2ca (protein phosphatase 2 (formerly 2A), catalytic subunit, alpha isoform)
- Ptpn23 (protein tyrosine phosphatase, non-receptor type 23)
- Timm50 (translocase of inner mitochondrial membrane 50)

Genes annotated directly: enables, IEA; ISS; ISO (5):
Acp3, Dusp12, Dusp19, Dusp29, Dusp4

Shown not to apply (2):
- Ptpn20 (protein tyrosine phosphatase, non-receptor type 20): enables, IBA
- Ptprn (protein tyrosine phosphatase receptor type N): enables, IDA PMID:8878556; IKR PMID:8878556
